Phenotype: Juvenile idiopathic arthritis
Species: Homo sapiens
Database: Human Phenotype Ontology gene annotations
Description: Juvenile idiopathic arthritis (JIA) is comprised of a heterogeneous group of several disease subtypes that are characterized by the onset of arthritis before the age of 16 years and has symptoms lasting at least 6 weeks.
Identifier: HP:0005681
Synonyms: Juvenile RA; Juvenile rheumatoid arthritis; Rheumatoid arthritis, juvenile
Parent terms: is a Rheumatoid arthritis

Genes with this phenotype in their diseases (8):
- ACP5 (acid phosphatase 5, tartrate resistant): Spondyloenchondrodysplasia with immune dysregulation (OMIM:607944); Spondyloenchondrodysplasia (ORPHA:1855, occasional)
- DCLRE1C (DNA cross-link repair 1C): T-B-NK+ severe combined immunodeficiency due to DCLRE1C deficiency (ORPHA:275, occasional)
- HLA-DRB1 (major histocompatibility complex, class II, DR beta 1): Systemic-onset juvenile idiopathic arthritis (ORPHA:85414, very frequent)
- IL6 (interleukin 6): Systemic-onset juvenile idiopathic arthritis (ORPHA:85414, very frequent)
- LACC1 (laccase domain multifunctional purine nucleosidase 1): Systemic-onset juvenile idiopathic arthritis (ORPHA:85414, very frequent)
- MIF (macrophage migration inhibitory factor): Systemic-onset juvenile idiopathic arthritis (ORPHA:85414, very frequent)
- SOX17 (SRY-box transcription factor 17): primary pulmonary hypertension 7 (OMIM:621248, 1/1)
- STAT5B (signal transducer and activator of transcription 5B): Laron syndrome with immunodeficiency (ORPHA:220465, occasional)
